Organism: Homo sapiens
Source: DSigDB
Evidence: PubChem bioassay activity

Targets (2):
- DRD2 (dopamine receptor D2)
- GALR3 (galanin receptor 3): IC50 1.331 uM

Compound: Etilefrine
